# telencephalon (part 5 of 8)

Organism: Mus musculus
Source: Alliance of Genome Resources curated wild-type expression
Aspect: anatomical structure
Further genes annotated only to more specific terms: 4878

Genes expressed here, continued:
- Ube3a: (TS19, RNA in situ) PMID:16602821; (TS27, RT-PCR) PMID:25300248; 7 more
- St8sia1: (TS22, RNA in situ) PMID:14681479
- Wls: (TS17, knock-in reporter) PMID:25209290
- Nfs1: (TS22, RNA in situ) PMID:14681479; (TS19, RNA in situ) PMID:16602821
- Rb1: (TS21, RNA in situ) PMID:9150384; (TS19, RNA in situ) PMID:9150384; 3 more
- Ebf3: (TS20, RNA in situ) PMID:22421355; (TS20, RNA in situ) PMID:9389446; 2 more
- Gabpb1: (TS15, RNA in situ) PMID:15656975; (TS20, RNA in situ) PMID:15656975; 1 more
- Zfp36l2: (TS21, RNA in situ) PMID:15328020
- Foxj1: (TS15, RNA in situ) PMID:9187146; (TS26, immunohistochemistry) PMID:26395491; 7 more
- Dbx1: (TS22, RNA in situ) PMID:34321999; (TS19, RNA in situ) PMID:17804629; 12 more
- Erh: (TS22, RNA in situ) PMID:14681479
- Gp1bb: (TS19, RNA in situ) PMID:16602821
- Gnai2: (TS22, RNA in situ) PMID:14681479
- Lta4h: (TS22, RNA in situ) PMID:14681479
- Robo1: (TS25, immunohistochemistry) PMID:18054781; (TS21, immunohistochemistry) PMID:18054781; 6 more
- Cldn5: (TS19, RNA in situ) PMID:16602821
- Dhh: (TS19, RNA in situ) PMID:16602821
- Carns1 (carnosine synthase 1): (TS22, RNA in situ) PMID:14681479
- Cpne5: (TS20, RNA in situ) PMID:18614158; (TS28, western) PMID:18614158; 3 more
- Prrx1: (TS22, RNA in situ) PMID:14681479; (TS17, RNA in situ) PMID:7577675; 2 more
- Rspo1: (TS28, RNA in situ) PMID:37651925; (TS28, northern) PMID:14732490; 5 more
- Tbk1: (TS22, RNA in situ) PMID:14681479
- Dkk4: (TS22, RNA in situ) PMID:14681479
- Lpar1: (TS20, RNA in situ) PMID:18924241; (TS20, RT-PCR) PMID:20505096; 3 more
- Tyr: (TS19, RNA in situ) PMID:16602821
- Eif5a: (TS22, RNA in situ) PMID:24165879
- Cacng4: (TS28, knock-in reporter); (TS28, RT-PCR)
- Bcl2a1a: (TS18, RNase protection) PMID:10618441; (TS21, RNase protection) PMID:10618441; 3 more
- Ceacam1: (TS19, RNA in situ) PMID:16602821
- Pole: (TS22, RNA in situ) PMID:14681479
- Por: (TS22, RNA in situ) PMID:14681479
- Wfs1: (TS26, RNA in situ) PMID:24694561; (TS27, RNA in situ) PMID:24694561; 3 more
- Tsc1: (TS19, RNA in situ) PMID:16602821
- Nomo1: (TS19, RNA in situ) PMID:16602821
- Grin2b: (TS19, RNA in situ) PMID:16602821
- Uck2: (TS22, RNA in situ) PMID:14681479
- Pigq: (TS22, RNA in situ) PMID:14681479
- Or8b39: (TS19, RNA in situ) PMID:16602821
- Mir27b: (TS27, RT-PCR) PMID:21718763; (TS24, RT-PCR) PMID:21718763; 1 more
- Rnaset2a: (TS22, RNA in situ) PMID:14681479
- Pacsin3: (TS19, RNA in situ) PMID:16602821
- Ca12: (TS22, RNA in situ) PMID:14681479
- Cited4: (TS16, RNA in situ) PMID:15618518; (TS17, RNA in situ) PMID:15618518
- Ndufs5 (NADH:ubiquinone oxidoreductase core subunit S5): (TS22, RNA in situ) PMID:14681479
- Pappa2: (TS22, RNA in situ) PMID:14681479
- Fezf1: (TS20, RNA in situ) PMID:34170322; (TS21, RNA in situ) PMID:24723342
- Pik3r3: (TS22, RNA in situ) PMID:14681479
- Sdccag8: (TS17, knock-in reporter) PMID:25088364
- Evl: (TS19, RNA in situ) PMID:16602821
- Ppm1f: (TS28, knock-in reporter)
- Clu: (TS21, RT-PCR) PMID:23863479; (TS22, RNA in situ) PMID:14681479
- Pcdhg: (TS22, RNA in situ) PMID:14681479
- Trpv6: (TS19, RNA in situ) PMID:16602821
- Psen2: (TS19, RNA in situ) PMID:16602821; (TS20, RNA in situ) PMID:22796216; 1 more
- Hddc3: (TS19, RNA in situ) PMID:16602821
- F2r: (TS19, RNA in situ) PMID:16602821
- Kirrel1: (TS17, RNA in situ) PMID:22205279; (TS19, RNA in situ) PMID:22205279
- Gcat: (TS22, RNA in situ) PMID:14681479
- Lratd2: (TS21, RNA in situ) PMID:14651920; (TS27, RNA in situ) PMID:14651920; 1 more
- L3mbtl1: (TS22, RNA in situ) PMID:14681479
- Plcb1: (TS22, RNA in situ) PMID:14681479
- Lipg: (TS22, RNA in situ) PMID:14681479; (TS21, RNA in situ) PMID:15576837
- Pdk1: (TS22, RNA in situ) PMID:14681479
- Ccne2: (TS16, RT-PCR) PMID:34746147
- Apoe: (TS22, RNA in situ) PMID:14681479; (TS20, western) PMID:21518694
- Upf3a: (TS22, RNA in situ) PMID:23821644; (TS22, immunohistochemistry) PMID:23821644
- Slc38a10: (TS22, RNA in situ) PMID:14681479
- Hnf1b: (TS22, RNA in situ) PMID:14681479
- Apcdd1: (TS19, RNA in situ) PMID:15465500
- Dtx3l: (TS22, RNA in situ) PMID:18069692; (TS17, RNA in situ) PMID:18069692; 1 more
- Get3: (TS27, RNA in situ) PMID:14651920; (TS25, RNA in situ) PMID:14651920; 1 more
- Fem1b: (TS19, RNA in situ) PMID:16602821
- Setdb1: (TS19, RNA in situ) PMID:16602821
- Actl6a: (TS23, immunohistochemistry) PMID:21368052; (TS21, immunohistochemistry) PMID:21368052; 1 more
- Sgk3: (TS22, RNA in situ) PMID:14681479
- Eif2b4: (TS19, RNA in situ) PMID:16602821
- Grm2: (TS20, RNA in situ) PMID:34170322
- Rpn1: (TS22, RNA in situ) PMID:14681479
- Slc30a10: (TS19, RNA in situ) PMID:16602821
- Cox6a1: (TS22, RNA in situ) PMID:14681479; (TS22, RNA in situ) PMID:24165879
- Siah1b: (TS22, RNA in situ) PMID:14681479
- Sparc: (TS26, RNA in situ) PMID:35253855; (TS21, immunohistochemistry) PMID:18366138; 3 more
- Slc39a8: (TS27, RT-PCR) PMID:22563477
- Actg1: (TS19, RNA in situ) PMID:16602821
- Entpd3: (TS22, RNA in situ) PMID:14681479
- Nhlh2: (TS20, RNA in situ) PMID:14578122; (TS19, RNA in situ) PMID:33760820; 2 more
- Adcy3: (TS22, RNA in situ) PMID:14681479; (TS28, RT-PCR); 1 more
- Hs3st4: (TS22, RNA in situ) PMID:14681479
- Kat6b: (TS17, RNA in situ) PMID:10821753; (TS20, RNA in situ) PMID:14766340; 5 more
- 4833439L19Rik: (TS19, RNA in situ) PMID:16602821
- Stag2: (TS22, RNA in situ) PMID:14681479
- Cip2a (cell proliferation regulating inhibitor of protein phosphatase 2A): (TS21, RNA in situ) PMID:20447748; (TS21, immunohistochemistry) PMID:20447748
- Pycr2: (TS22, RNA in situ) PMID:14681479
- Hoxa9: (TS19, RNA in situ) PMID:16602821
- Tfap2d: (TS19, RNA in situ) PMID:12711551; (TS17, RNA in situ) PMID:12711551
- Ccl12: (TS19, RNA in situ) PMID:16602821
- Ackr3: (TS20, RNA in situ) PMID:20681075; (TS19, RNA in situ) PMID:25085881
- Dapk1: (TS19, RNA in situ) PMID:16602821
- Lmo2: (TS20, RNA in situ) PMID:11165475; (TS22, RNA in situ) PMID:14681479; 3 more
- Ndst3: (TS19, RNA in situ) PMID:16602821
- Pdcd1lg2: (TS20, immunohistochemistry) PMID:23090063
- Pcdh9: (TS22, RNA in situ) PMID:14681479; (TS21, RNA in situ) PMID:15328020
- Csgalnact1: (TS22, RNA in situ) PMID:14681479
- Trib1: (TS19, RNA in situ) PMID:16602821
- Gpc4: (TS17, RNA in situ) PMID:15830372; (TS17, RNA in situ) PMID:17107664; 6 more
- Pabpn1: (TS19, RNA in situ) PMID:16602821
- Slc6a1: (TS22, RNA in situ) PMID:14681479; (TS27, immunohistochemistry) PMID:21382352; 1 more
- Hagh: (TS22, RNA in situ) PMID:14681479
- Tmlhe (trimethyllysine hydroxylase, epsilon): (TS20, RNA in situ) PMID:17408883
- Galnt16: (TS22, RNA in situ) PMID:14681479
- Fdps: (TS22, RNA in situ) PMID:14681479
- Fads2: (TS22, RNA in situ) PMID:14681479
- Sbno1: (TS19, RNA in situ) PMID:17045962; (TS23, RNA in situ) PMID:17045962
- Pcdh19: (TS17, knock-in reporter) PMID:29301106; (TS15, knock-in reporter) PMID:29301106; 1 more
- Maml1: (TS15, RNA in situ) PMID:15019995
- Fgf7: (TS22, RNA in situ) PMID:14681479; (TS28, RT-PCR) PMID:8883961
- Bptf: (TS19, RNA in situ) PMID:16602821
- Elmo1: (TS19, RNA in situ) PMID:16602821
- mt-Co3: (TS22, RNA in situ) PMID:14681479
- Vps13a: (TS19, RNA in situ) PMID:16602821
- Sv2a: (TS26, immunohistochemistry) PMID:23937191; (TS22, RNA in situ) PMID:14681479; 1 more
- Nlrp3: (TS19, RNA in situ) PMID:16602821
- Rbms1: (TS19, RNA in situ) PMID:16602821
- Cdkn1a: (TS20, RNA in situ) PMID:23022035; (TS19, RNA in situ) PMID:16602821; 2 more
- Abracl: (TS22, RNA in situ) PMID:14681479
- Hepacam: (TS22, RNA in situ) PMID:14681479
- Cnot6: (TS22, RNA in situ) PMID:14681479
- Psap: (TS21, immunohistochemistry) PMID:15469878; (TS23, immunohistochemistry) PMID:15469878; 3 more
- Shtn1: (TS20, immunohistochemistry) PMID:30332643; (TS19, immunohistochemistry) PMID:23864681; 1 more
- Gstm1: (TS22, RNA in situ) PMID:14681479
- Lhx1: (TS20, RNA in situ) PMID:23307637; (TS20, RNA in situ) PMID:9022063; 10 more
- Hbb-bs: (TS19, RNA in situ) PMID:16602821
- Caml: (TS19, RNA in situ) PMID:16602821
- Plce1: (TS17, immunohistochemistry) PMID:12752375; (TS20, RNA in situ) PMID:12752375; 1 more
- Txndc12 (thioredoxin domain containing 12 (endoplasmic reticulum)): (TS22, RNA in situ) PMID:14681479
- Pitx1 (paired-like homeodomain transcription factor 1): (TS22, RNA in situ) PMID:14681479
- Sema6a: (TS21, RNA in situ) PMID:9204478; (TS23, RNA in situ) PMID:12421703; 1 more
- Zfp57 (zinc finger protein 57): (TS28, northern) PMID:18854139
- Tesk2: (TS22, RNA in situ) PMID:14681479
- Smc3: (TS22, RNA in situ) PMID:14681479
- Sirt6 (sirtuin 6): (TS19, RNA in situ) PMID:16602821
- Ipo13: (TS19, immunohistochemistry) PMID:23605716; (TS23, immunohistochemistry) PMID:23605716; 3 more
- Traf4: (TS22, RNA in situ) PMID:14681479
- Npepps: (TS22, RNA in situ) PMID:14681479
- Hhex: (TS19, RNA in situ) PMID:16602821
- Mir7-2: (TS20, RNA in situ) PMID:30578296
- Pfkl: (TS22, RNA in situ) PMID:14681479
- Prdx3: (TS22, RNA in situ) PMID:14681479
- Cox4i2: (TS22, RNA in situ) PMID:14681479
- Htr5b (5-hydroxytryptamine (serotonin) receptor 5B): (TS19, RNA in situ) PMID:16602821
- Ca8: (TS28, immunohistochemistry) PMID:12531530; (TS22, RNA in situ) PMID:14681479
- Ncor1 (nuclear receptor co-repressor 1): (TS21, RNA in situ) PMID:15328020; (TS22, RNA in situ) PMID:14681479; 1 more
- Htr2a: (TS28, RT-PCR) PMID:9465310
- Daam2: (TS22, RNA in situ) PMID:15464228; (TS23, RNA in situ) PMID:15464228
- A130040M12Rik: (TS25, RNA in situ) PMID:14651920; (TS27, RNA in situ) PMID:14651920; 1 more
- Mc4r: (TS22, RNA in situ) PMID:14681479
- Satb2: (TS23, immunohistochemistry) PMID:22892427; (TS28, knock-in reporter) PMID:23144223; 2 more
- Dhrs3: (TS19, RNA in situ) PMID:16602821
- Polr3h: (TS22, RNA in situ) PMID:14681479
- Hipk2: (TS22, RNA in situ) PMID:14681479
- Ddx5: (TS22, RNA in situ) PMID:14681479
- Ntn4: (TS19, RNA in situ) PMID:16602821
- Bcl10: (TS19, RNA in situ) PMID:16602821
- Pold3: (TS22, RNA in situ) PMID:14681479; (TS19, RNA in situ) PMID:16602821
- Gnrh1 (gonadotropin releasing hormone 1): (TS20, immunohistochemistry) PMID:2655994; (TS20, immunohistochemistry) PMID:7813040; 4 more
- Dscaml1 (DS cell adhesion molecule like 1): (TS19, RNA in situ) PMID:12051741
- Flrt3: (TS21, RNA in situ) PMID:24560577; (TS17, RNA in situ) PMID:18448090; 1 more
- Gnpat: (TS22, RNA in situ) PMID:14681479
- Dtx4: (TS19, RNA in situ) PMID:16602821
- Rbfox1: (TS26, RNA in situ) PMID:21346316; (TS24, RNA in situ) PMID:21346316; 4 more
- Gpr37: (TS19, RNA in situ) PMID:16602821; (TS28, knock-in reporter)
- Chmp5: (TS27, RNA in situ) PMID:14651920; (TS21, RNA in situ) PMID:14651920; 1 more
- Dlg2: (TS19, RNA in situ) PMID:16602821
- Atp6v1b1: (TS23, RNA in situ) PMID:21267068; (TS22, RNA in situ) PMID:14681479
- Stmn2: (TS22, immunohistochemistry) PMID:24469251; (TS20, immunohistochemistry) PMID:11226711
- Ca11: (TS28, immunohistochemistry) PMID:12531530; (TS22, RNA in situ) PMID:14681479
- Dvl2: (TS24, RT-PCR) PMID:15142957; (TS19, RNA in situ) PMID:16602821
- Plxdc2: (TS19, knock-in reporter) PMID:17280871; (TS23, knock-in reporter) PMID:17280871; 3 more
- Cacna1g: (TS19, RNA in situ) PMID:16602821
- Agk: (TS22, RNA in situ) PMID:14681479
- Adcy6: (TS22, RNA in situ) PMID:14681479; (TS19, RNA in situ) PMID:16602821
- Insm1: (TS20, RNA in situ) PMID:18205207; (TS19, RNA in situ) PMID:18205207; 1 more
- Syt6: (TS22, RNA in situ) PMID:14681479
- Aldh1a3: (TS24, RNA in situ) PMID:11744377; (TS20, immunohistochemistry) PMID:15269172; 4 more
- Dnmt3l: (TS22, RNA in situ) PMID:14681479
- Ntrk2: (TS22, RNA in situ) PMID:14681479; (TS21, RNA in situ) PMID:2171894; 3 more
- Neurod2: (TS22, RNA in situ) PMID:39664574; (TS24, RNA in situ) PMID:39664574; 3 more
- Irak4: (TS19, RNA in situ) PMID:16602821
- L1cam: (TS22, immunohistochemistry) PMID:17131403; (TS22, immunohistochemistry) PMID:15892098; 8 more
- Pla2g2f: (TS22, RNA in situ) PMID:14681479
- Atp5f1e: (TS22, RNA in situ) PMID:24165879
- Lig1: (TS22, RNA in situ) PMID:14681479
- Akr1b1: (TS22, RNA in situ) PMID:14681479
- Vsnl1: (TS24, RT-PCR) PMID:15142957
- Sf3b1: (TS28, northern) PMID:11252167
- Ucp2: (TS19, RT-PCR) PMID:28276603
- Uhrf1: (TS17, RNA in situ) PMID:20059953; (TS19, RNA in situ) PMID:20059953; 1 more
- Skil: (TS28, RNase protection) PMID:8834472; (TS28, RNA in situ) PMID:8834472; 1 more
- Fzd10: (TS28, knock-in reporter); (TS25, RNA in situ) PMID:11335128; 3 more
- Iars2 (isoleucine-tRNA synthetase 2, mitochondrial): (TS22, RNA in situ) PMID:14681479
- Acot4: (TS22, RNA in situ) PMID:14681479
- St18: (TS21, RNA in situ) PMID:24214099; (TS20, RNA in situ) PMID:24214099; 2 more
- Hmga1: (TS25, RNA in situ) PMID:8957086; (TS20, RNA in situ) PMID:8957086
- Lypla2: (TS22, RNA in situ) PMID:14681479
- Efna2: (TS22, RNA in situ) PMID:24381199; (TS22, RNA in situ) PMID:14681479; 3 more
- Pimreg: (TS17, RNA in situ) PMID:19383357
- Cad: (TS22, RNA in situ) PMID:14681479
- Cacna2d3: (TS24, RT-PCR) PMID:20188150; (TS28, knock-in reporter); 3 more
- Aldh2: (TS22, RNA in situ) PMID:14681479
- Lrrc47: (TS19, RNA in situ) PMID:16602821
- Rxra: (TS26, RT-PCR) PMID:14967906; (TS22, RT-PCR) PMID:14967906; 4 more
- Naa50: (TS22, RNA in situ) PMID:14681479
- Prdm12 (PR domain containing 12): (TS24, RNA in situ) PMID:19050759; (TS20, RNA in situ) PMID:19050759; 2 more
- Ccl7: (TS19, RNA in situ) PMID:16602821
- Rad21: (TS22, RNA in situ) PMID:14681479; (TS16, RT-PCR) PMID:34746147
- Crym: (TS24, RT-PCR) PMID:15142957
- Gabra6: (TS19, RNA in situ) PMID:16602821
- Cacng7: (TS19, RNA in situ) PMID:16602821
- Orc2: (TS20, RNA in situ) PMID:21194568
- 9130024F11Rik: (TS22, RNA in situ) PMID:14681479
- Fars2: (TS22, RNA in situ) PMID:14681479
- Agtpbp1: (TS19, RNA in situ) PMID:16602821
- Cbfa2t2: (TS22, RNA in situ) PMID:14681479; (TS21, RNA in situ) PMID:19618476; 2 more
- Dlx3: (TS19, RNA in situ) PMID:16602821; (TS22, RNA in situ) PMID:14681479
- Trpv4: (TS19, RNA in situ) PMID:16602821
- Ywhaz: (TS19, RNA in situ) PMID:16602821
- Tk1: (TS22, RNA in situ) PMID:14681479
- Wfdc2: (TS19, RNA in situ) PMID:16602821
- H1f10: (TS28, RT-PCR) PMID:28766996; (TS27, western) PMID:28766996; 2 more
- Ptpro: (TS28, knock-in reporter)
- Slc9a6: (TS28, knock-in reporter)
- Tlr1: (TS18, RT-PCR) PMID:20456021
- Csrp1: (TS22, RNA in situ) PMID:14681479
- Scaf4: (TS22, RNA in situ) PMID:14681479
- Prdx1 (peroxiredoxin 1): (TS22, RNA in situ) PMID:14681479
- Ifnar1: (TS19, RNA in situ) PMID:16602821; (TS22, RNA in situ) PMID:14681479
- Bckdha: (TS22, RNA in situ) PMID:14681479
- Setd5: (TS22, RNA in situ) PMID:14681479
- Plcd3: (TS22, RNA in situ) PMID:14681479
- Tars1: (TS22, RNA in situ) PMID:14681479
- Pigs: (TS22, RNA in situ) PMID:14681479
- Kctd13: (TS19, RNA in situ) PMID:16602821
- Tnf: (TS28, RT-PCR) PMID:34992132
- Lancl1: (TS22, RNA in situ) PMID:14681479
- Rgmb: (TS17, RNA in situ) PMID:14678836
- Calr3: (TS25, RNA in situ) PMID:14651920; (TS27, RNA in situ) PMID:14651920; 1 more
- Draxin: (TS21, knock-in reporter) PMID:20621059
- Ncam2: (TS22, RNA in situ) PMID:14681479
- Icam2 (intercellular adhesion molecule 2): (TS19, RNA in situ) PMID:16602821
- Edn2 (endothelin 2): (TS28, RT-PCR) PMID:10194519
- Gria1: (TS22, RNA in situ) PMID:14681479
- Mylip: (TS22, RNA in situ) PMID:14681479
- Cct2: (TS27, RNA in situ) PMID:14651920; (TS25, RNA in situ) PMID:14651920; 1 more
- Vangl2: (TS21, immunohistochemistry) PMID:31909712
- Lrp2: (TS19, immunohistochemistry) PMID:17283184
- Sall1 (spalt like transcription factor 1): (TS23, RNA in situ) PMID:21267068; (TS16, RNA in situ) PMID:11231076; 6 more
- Tgfb1 (transforming growth factor, beta 1): (TS18, immunohistochemistry) PMID:3320058; (TS17, RNA in situ) PMID:2015789
- Gap43: (TS21, RNA in situ) PMID:12106019; (TS20, immunohistochemistry) PMID:7750641; 10 more
- Gnaq: (TS19, RNA in situ) PMID:16602821
- Nts: (TS19, RNA in situ) PMID:16602821
- Ndp: (TS23, knock-in reporter) PMID:21055480
- Abcb9: (TS22, RNA in situ) PMID:14681479
- Rac1: (TS28, western) PMID:21880919; (TS28, western) PMID:23462102; 1 more
- Acox1: (TS22, RNA in situ) PMID:14681479
- Ntrk1: (TS17, RNA in situ) PMID:18848646
- Gstz1: (TS22, RNA in situ) PMID:14681479
- Cars1 (cysteinyl-tRNA synthetase 1): (TS22, RNA in situ) PMID:14681479
- Sall4: (TS19, RNA in situ) PMID:16602821
- Snai1 (snail family zinc finger 1): (TS18, RT-PCR) PMID:24719096; (TS15, RNA in situ) PMID:20059953; 1 more
- Vax2: (TS20, RNA in situ) PMID:10485894
- Wnt9a: (TS22, RNA in situ) PMID:14681479; (TS19, RNA in situ) PMID:18364260
- Alg8: (TS22, RNA in situ) PMID:14681479
- Id1: (TS16, RNA in situ) PMID:15618518; (TS17, RNA in situ) PMID:15618518; 7 more
- Gnpnat1: (TS22, RNA in situ) PMID:14681479
- Chrna7: (TS19, RNA in situ) PMID:16602821
- Dgat2: (TS22, RNA in situ) PMID:14681479
- Mir137: (TS27, RT-PCR) PMID:21718763; (TS24, RT-PCR) PMID:21718763; 1 more
- Ddah1: (TS22, RNA in situ) PMID:14681479
- Gbe1 (1,4-alpha-glucan branching enzyme 1): (TS22, RNA in situ) PMID:14681479
- Aifm2: (TS19, RNA in situ) PMID:16602821
- Cdk6: (TS19, RNA in situ) PMID:16602821; (TS19, immunohistochemistry) PMID:23918663; 1 more
- Tinf2: (TS16, RT-PCR) PMID:28437249
- Mybbp1a: (TS18, RNA in situ) PMID:21194568; (TS22, RNA in situ) PMID:14681479; 1 more
- Mir29b-2: (TS28, RT-PCR) PMID:21718763; (TS24, RT-PCR) PMID:21718763; 1 more
- Art1 (ADP-ribosyltransferase 1): (TS22, RNA in situ) PMID:14681479
- Rtn4r: (TS28, RNA in situ) PMID:14664809
- Gabrq: (TS28, knock-in reporter)
- Eno3: (TS22, RNA in situ) PMID:14681479
- Hmgn1: (TS22, RNA in situ) PMID:14681479
- Gm20186: (TS22, RNA in situ) PMID:14681479
- Trmt9b: (TS19, RNA in situ) PMID:16602821
- L2hgdh: (TS22, RNA in situ) PMID:14681479
- Syne2: (TS22, RNA in situ) PMID:14681479
- Foxd1: (TS19, RNA in situ) PMID:16602821
- Chsy1: (TS22, RNA in situ) PMID:14681479
- Nrp2: (TS19, RNA in situ) PMID:16602821; (TS21, immunohistochemistry) PMID:17259176; 9 more
- Rfxank (regulatory factor X-associated ankyrin-containing protein): (TS19, RNA in situ) PMID:16602821
- Galnt1: (TS22, RNA in situ) PMID:11278534; (TS22, RNA in situ) PMID:14681479
- Mir490: (TS23, RNA in situ) PMID:21267068
- Cbr1: (TS22, RNA in situ) PMID:14681479
- Cdh5 (cadherin 5): (TS19, RNA in situ) PMID:16602821; (TS22, RNA in situ) PMID:14681479
- Sema6d: (TS19, RNA in situ) PMID:16602821
- Gcm2: (TS19, RNA in situ) PMID:16602821
- Afdn: (TS21, immunohistochemistry) PMID:12515806
- Ptpru: (TS22, RNA in situ) PMID:14681479
- Sh3bgr: (TS22, RNA in situ) PMID:14681479
- H2bc4: (TS22, RNA in situ) PMID:14681479
- Asah1 (N-acylsphingosine amidohydrolase 1): (TS22, RNA in situ) PMID:14681479; (TS19, RNA in situ) PMID:16602821
- Ccne1: (TS16, RT-PCR) PMID:34746147; (TS15, immunohistochemistry) PMID:20863901; 1 more
- Fmr1: (TS19, RNA in situ) PMID:16602821
- Rspo2: (TS15, knock-in reporter) PMID:18067586; (TS20, RNA in situ) PMID:37651925; 6 more
- Kifc5b: (TS22, RNA in situ) PMID:14681479
- Lmo1: (TS15, RNA in situ) PMID:20059953; (TS19, RNA in situ) PMID:20059953; 4 more
- Ireb2: (TS22, RNA in situ) PMID:14681479
- Zranb2: (TS21, RNA in situ) PMID:15328020
- Slc12a5: (TS21, RNA in situ) PMID:14648690; (TS26, RNA in situ) PMID:14648690; 3 more
- Gucy1b1: (TS22, RNA in situ) PMID:14681479
- Ppm1n: (TS19, RNA in situ) PMID:16602821
- Nrtn: (TS19, RNA in situ) PMID:16602821
- Rexo1: (TS19, RNA in situ) PMID:16602821
- Lhx6: (TS23, RNA in situ) PMID:18662335; (TS23, RNA in situ) PMID:23519094; 16 more
- Samd4b: (TS19, western) PMID:26609159; (TS18, RT-PCR) PMID:26609159
- Guca1a: (TS19, RNA in situ) PMID:16602821
- Vat1l: (TS19, RNA in situ) PMID:16602821
- Casp8: (TS25, RNase protection) PMID:10618441; (TS23, RNase protection) PMID:10618441; 4 more
- Ndfip1: (TS25, RNA in situ) PMID:14651920; (TS21, RNA in situ) PMID:14651920; 1 more
- Chat: (TS19, RNA in situ) PMID:16602821
- Plxnc1: (TS22, RNA in situ) PMID:14681479; (TS19, RNA in situ) PMID:16602821
- Prodh: (TS19, RNA in situ) PMID:16602821
- Smc1a: (TS22, RNA in situ) PMID:14681479; (TS16, RT-PCR) PMID:34746147
- Penk: (TS19, RNA in situ) PMID:16602821; (TS26, RNA in situ) PMID:11060228; 2 more
- Polr2i: (TS22, RNA in situ) PMID:14681479
- Abcc9: (TS22, RNA in situ) PMID:14681479
- P4hb: (TS22, RNA in situ) PMID:14681479
- Trpv1 (transient receptor potential cation channel, subfamily V, member 1): (TS19, RNA in situ) PMID:16602821
- Yap1: (TS21, RT-PCR) PMID:23863479; (TS18, immunohistochemistry) PMID:28879493; 3 more
- Fgf2: (TS28, RT-PCR) PMID:8883961; (TS21, immunohistochemistry) PMID:8025245; 1 more
- Gars1: (TS22, RNA in situ) PMID:14681479
- Polr1b: (TS22, RNA in situ) PMID:14681479
- Col9a2: (TS19, RNA in situ) PMID:16602821
- Gtpbp2: (TS19, RNA in situ) PMID:16602821
- Mccc1: (TS22, RNA in situ) PMID:14681479
- Zfp36l1: (TS24, RNA in situ) PMID:39664574; (TS17, RNA in situ) PMID:20059953; 2 more
- Echs1: (TS22, RNA in situ) PMID:14681479
- Tymp: (TS19, RNA in situ) PMID:16602821
- Gstp1: (TS19, RNA in situ) PMID:16602821; (TS22, RNA in situ) PMID:14681479
- Gli1 (GLI-Kruppel family member GLI1): (TS20, RNA in situ) PMID:10625551; (TS20, RT-PCR) PMID:19036983; 4 more
- Mapk1 (mitogen-activated protein kinase 1): (TS17, immunohistochemistry) PMID:20843859; (TS22, RNA in situ) PMID:14681479; 3 more
- Cnr1: (TS22, immunohistochemistry) PMID:24469251; (TS22, RNA in situ) PMID:14681479; 2 more
- Col4a1: (TS22, RNA in situ) PMID:14681479
- Nodal: (TS15, knock-in reporter) PMID:9598342
- Meis3: (TS19, RNA in situ) PMID:20059953
- Zfp386 (zinc finger protein 386 (Kruppel-like)): (TS17, RNA in situ) PMID:15618518
- Ctsc: (TS28, RT-PCR); (TS28, knock-in reporter); 1 more
- Prim1: (TS22, RNA in situ) PMID:14681479
- Sox4: (TS22, RNA in situ) PMID:14681479; (TS19, RNA in situ) PMID:10925158
- Pfkm (phosphofructokinase, muscle): (TS22, RNA in situ) PMID:14681479
- Abcb6: (TS19, RNA in situ) PMID:16602821
- Rec8 (REC8 meiotic recombination protein): (TS22, RNA in situ) PMID:14681479
- Flt4: (TS19, RNA in situ) PMID:16602821
- Adamts5: (TS28, knock-in reporter); (TS22, RNA in situ) PMID:14681479
- Foxl1 (forkhead box L1): (TS22, RNA in situ) PMID:14681479
- Arnt: (TS19, RNA in situ) PMID:12502753; (TS23, RNA in situ) PMID:12502753; 3 more
- Cspg5: (TS19, RNA in situ) PMID:16602821
- Polr1e: (TS22, RNA in situ) PMID:14681479
- Qki: (TS21, RNA in situ) PMID:15328020
- Cdk1 (cyclin dependent kinase 1): (TS22, RNA in situ) PMID:14681479; (TS16, RT-PCR) PMID:34746147; 1 more
- Impa2 (inositol monophosphatase 2): (TS22, RNA in situ) PMID:14681479
- Recql4: (TS22, RNA in situ) PMID:14681479
- Mecom: (TS22, RNA in situ) PMID:14681479
- Ephb6: (TS19, RNA in situ) PMID:16602821; (TS22, RNA in situ) PMID:14681479
- Usp9x: (TS19, RNA in situ) PMID:9178254; (TS20, RNA in situ) PMID:9178254
- Klk8: (TS19, RNA in situ) PMID:16602821
- Map1b: (TS19, RNA in situ) PMID:16602821; (TS19, immunohistochemistry) PMID:8651505
- Mef2c: (TS24, RT-PCR) PMID:15142957; (TS19, RNA in situ) PMID:16602821; 6 more
- Atr: (TS21, western) PMID:23563309; (TS16, RT-PCR) PMID:34746147; 1 more
- Dhfr: (TS28, RNase protection) PMID:1989904; (TS22, RNA in situ) PMID:14681479
- Lsamp: (TS22, RNA in situ) PMID:14681479
- Gclm: (TS22, RNA in situ) PMID:11933164; (TS20, RNA in situ) PMID:11933164; 1 more
- Gja4: (TS19, RNA in situ) PMID:16602821
- Lmbr1l: (TS28, knock-in reporter)
- Kcnh5: (TS28, knock-in reporter); (TS19, RNA in situ) PMID:16602821; 1 more
- Csrnp3 (cysteine-serine-rich nuclear protein 3): (TS28, RT-PCR) PMID:17433858
- Pygb: (TS22, RNA in situ) PMID:14681479; (TS19, RNA in situ) PMID:16602821
- Mir541: (TS20, RNA in situ) PMID:30578296
- Prune2 (prune homolog 2): (TS22, RNA in situ) PMID:14681479
- Ror1: (TS19, RT-PCR) PMID:22328498
- Mrps6: (TS23, RNA in situ) PMID:21267068
- Nudt2: (TS22, RNA in situ) PMID:14681479
- Taok2: (TS18, western) PMID:22683681; (TS16, western) PMID:22683681
- Col18a1: (TS22, RNA in situ) PMID:14681479
- Ncf1: (TS22, RNA in situ) PMID:14681479
- Top2b: (TS19, RNA in situ) PMID:16602821
- Cryzl1: (TS22, RNA in situ) PMID:14681479
- Tgfbr1: (TS28, knock-in reporter); (TS24, RT-PCR) PMID:15142957; 1 more
- Tead3 (TEA domain family member 3): (TS21, RNA in situ) PMID:39557142
- Ifit1: (TS22, RNA in situ) PMID:14681479
- Bnip3l: (TS19, RNA in situ) PMID:16602821; (TS22, RNA in situ) PMID:14681479
- Htr1b: (TS19, RNA in situ) PMID:16602821
- Rassf10: (TS26, RT-PCR) PMID:32047266; (TS27, RT-PCR) PMID:32047266; 1 more
- Gpr6 (G protein-coupled receptor 6): (TS19, RNA in situ) PMID:16602821; (TS28, knock-in reporter)
- Aacs: (TS22, RNA in situ) PMID:14681479
- Ppa1 (pyrophosphatase (inorganic) 1): (TS22, RNA in situ) PMID:14681479
- Setmar (SET domain without mariner transposase fusion): (TS22, RNA in situ) PMID:14681479
- Qrfprl: (TS22, RNA in situ) PMID:14681479
- Kcnj15: (TS22, RNA in situ) PMID:14681479
- Chic1: (TS19, RNA in situ) PMID:16602821
- E4f1: (TS22, RNA in situ) PMID:14681479
- Rab18: (TS19, RNA in situ) PMID:16602821
- Rnf149: (TS22, RNA in situ) PMID:14681479
- Hk1: (TS22, RNA in situ) PMID:14681479; (TS22, RNA in situ) PMID:17626619
- Mgst3: (TS22, RNA in situ) PMID:14681479
- Amigo1: (TS19, RNA in situ) PMID:16602821; (TS28, RT-PCR) PMID:12629050; 1 more
- Klc1: (TS19, RNA in situ) PMID:16602821
- Ccnd3: (TS19, RNA in situ) PMID:16602821; (TS16, RT-PCR) PMID:34746147
- Slc1a4: (TS27, RNA in situ) PMID:14651920; (TS21, RNA in situ) PMID:14651920; 1 more
- AU021063: (TS23, RNA in situ) PMID:21267068
- Mir181b-1: (TS21, RT-PCR) PMID:23650073
- Cyp7b1: (TS22, RNA in situ) PMID:14681479
- Efnb2: (TS19, RNA in situ) PMID:32404061; (TS19, RNA in situ) PMID:16602821; 1 more
- Pisd: (TS22, RNA in situ) PMID:14681479; (TS19, RNA in situ) PMID:16602821
- Fasn: (TS22, RNA in situ) PMID:14681479
- Csmd3 (CUB and Sushi multiple domains 3): (TS25, RNA in situ) PMID:21862448; (TS28, RNA in situ) PMID:21862448
- Scgn: (TS27, RT-PCR) PMID:20529129; (TS24, RT-PCR) PMID:20529129; 8 more
- Apoc2: (TS19, RNA in situ) PMID:16602821
- Rubcn: (TS19, RNA in situ) PMID:16602821
- Etv3: (TS19, RNA in situ) PMID:16602821
- Slc6a4 (solute carrier family 6 (neurotransmitter transporter, serotonin), member 4): (TS19, RNA in situ) PMID:16602821; (TS28, immunohistochemistry) PMID:19625505
- Zfp322a: (TS19, RNA in situ) PMID:16602821
- Ank2: (TS19, RNA in situ) PMID:16602821
- Tmeff1: (TS22, RNA in situ) PMID:14681479; (TS20, RNA in situ) PMID:12878679
- Plcb4: (TS22, RNA in situ) PMID:14681479
- Hmbs: (TS22, RNA in situ) PMID:14681479
- Shroom1: (TS22, RNA in situ) PMID:14681479
- Abcd3: (TS22, RNA in situ) PMID:14681479
- Slc25a3: (TS22, RNA in situ) PMID:14681479
- Ephb2: (TS15, immunohistochemistry) PMID:8134103; (TS19, RNA in situ) PMID:16602821; 3 more
- Tubg1: (TS20, immunohistochemistry) PMID:16798874; (TS18, immunohistochemistry) PMID:20890279
- Wnt1: (TS15, RNA in situ) PMID:35831952; (TS19, RNA in situ) PMID:16602821
- Mta2: (TS19, RNA in situ) PMID:20059953; (TS17, RNA in situ) PMID:20059953
- Scrt2: (TS27, RNA in situ) PMID:16773660; (TS19, RNA in situ) PMID:16602821
- Cpt2: (TS22, RNA in situ) PMID:14681479; (TS19, RNA in situ) PMID:16602821
- Fam220a: (TS28, western) PMID:23917203
- Atg4b: (TS19, RNA in situ) PMID:16602821
- Gsx2: (TS16, immunohistochemistry) PMID:11060228; (TS22, immunohistochemistry) PMID:11003836; 17 more
- Pgm2: (TS22, RNA in situ) PMID:14681479
- Gpc6: (TS19, RNA in situ) PMID:10480909
- Crls1: (TS22, RNA in situ) PMID:14681479
- Slc9a8: (TS22, RNA in situ) PMID:14681479
- Slc25a14: (TS23, RNA in situ) PMID:21267068; (TS19, RT-PCR) PMID:28276603
- Atp5pd: (TS22, RNA in situ) PMID:14681479
- Syt11: (TS22, RNA in situ) PMID:14681479
- Rps25: (TS19, RNA in situ) PMID:16602821
- Gstm2: (TS22, RNA in situ) PMID:14681479; (TS19, RNA in situ) PMID:16602821
- Ncoa6: (TS27, RNA in situ) PMID:10681503; (TS19, RNA in situ) PMID:16602821; 1 more
- Slc5a3: (TS22, RNA in situ) PMID:14681479; (TS27, RNA in situ) PMID:14651920; 2 more
- Atp6v0a1: (TS22, RNA in situ) PMID:14681479
- Nt5c3: (TS22, RNA in situ) PMID:14681479
- Msx1: (TS18, RNA in situ) PMID:10409502; (TS18, RNA in situ) PMID:11091089; 13 more
- Pitx3: (TS23, RNA in situ) PMID:9620774
- Kdm1b: (TS22, RNA in situ) PMID:14681479
- Suz12 (SUZ12 polycomb repressive complex 2 subunit): (TS22, immunohistochemistry) PMID:19535498
- Serpinf1: (TS19, RNA in situ) PMID:16602821; (TS22, RNA in situ) PMID:14681479
- Stmn4: (TS22, RNA in situ) PMID:14681479
- Pcyt1a: (TS19, RNA in situ) PMID:16602821; (TS22, RNA in situ) PMID:14681479
- Slc4a10: (TS22, RNA in situ) PMID:14681479; (TS22, RNA in situ) PMID:15567717; 1 more
- Gba1: (TS22, RNA in situ) PMID:14681479
- Mir129-1: (TS27, RT-PCR) PMID:21718763; (TS23, RNA in situ) PMID:21267068; 2 more
- Phf3: (TS19, RNA in situ) PMID:16602821
- Prmt3: (TS19, RNA in situ) PMID:16602821
- Acap2: (TS28, RT-PCR) PMID:27330119
- Cxcl9: (TS19, RNA in situ) PMID:16602821
- B4galt5: (TS28, northern) PMID:11145975
- Tgfb1i1: (TS17, western) PMID:28935710
- Atp6v1h: (TS22, RNA in situ) PMID:14681479
- Ensa: (TS19, RNA in situ) PMID:16602821
- Dazap1: (TS22, RNA in situ) PMID:14681479
- Mpdz: (TS19, RNA in situ) PMID:16602821
- Gmnc: (TS26, RNA in situ) PMID:26395491; (TS24, RNA in situ) PMID:26395491

Identifier: EMAPA:16910
Parent terms: part of future forebrain; part of forebrain
Child terms with annotated genes: telencephalic vesicle (11); telencephalon floor plate (5); telencephalon lateral wall (3087); telencephalon roof plate (11); telencephalon mantle layer (800); telencephalon marginal layer (162); telencephalon ventricular layer (3087); lateral ventricle (451); cerebral cortex (7302); choroid invagination (434); corpus striatum (3260); telencephalon meninges (180); olfactory lobe (5178); temporal lobe (43); allocortex (4973); ganglionic eminence (1876); basal ganglia (2865); telencephalon septum (1389); hippocampus (4804); basal forebrain (548); hippocampal formation (4970); dentate gyrus primordium (21); prospective hippocampal fissure (3); telencephalon subventricular zone (1279); cerebral hemisphere (7315); cortical hem (101); rostral migratory stream (105); pallium (5258); subpallium (42); cortical antihem (13); telencephalon vascular element (33)
